Curated Gene Ontology annotations of one organism
Evidence codes: ISS sequence or structural similarity

mitochondrial inner membrane (cellular component, GO:0005743)
- MT-CYB (Cytochrome b): located in, ISS

Organism: Trinomys albispinus
